# vertebrates

Organism: Homo sapiens
Source: Harmonizome dataset GeneRIF Biological Term Annotations
Set type: biological term
Association: gene-biological term associations from literature-supported statements describing functions of genes
Measurement: association by literature curation

Genes (45):
ACHE, ALK, ANXA2, ARL6IP5, BCHE, BNC2, CADM1, CAP2, CAPRIN1, DAPK2, DNAJB6, ELMO1, ENPP2, EPM2A, F13A1, FAS, FYTTD1, GLI3, HBB, IFT46, JAKMIP2, LEP, LPAR1, MCFD2, MIS12,
MTUS2, NDC80, OFD1, PEAK1, PRPF19, PTN, PTX4, QKI, RET, RFXAP, SCARB1, SCN1A, SLC10A2, SLC3A2, STIM1, STIM2, STKLD1, TICRR, UTS2, XCR1
